Set: Germinoma
Species: Homo sapiens
Database: Harmonizome dataset DISEASES Text-mining Gene-Disease Association Evidence Scores 2025
Description: A germ cell cancer that lacks histologic differentiation. It usually refers to a tumor in the brain. (Human Disease Ontology, DOID_3304)
Set type: disease
Association: gene-disease associations from automated text-mining of biomedical literature
Measurement: association by text-mining

Genes (164):
AFP ALPP KIT SALL4 POU5F1 POMC TNFRSF8 PRL TSPY1 AVP RPH3A SMARCB1 NANOS3 SYP PRDM14 TFAP2C NANOG EZHIP IGF1 KITLG GPC3 ENO2 NF1 CD1E KIAA1549
CD1A CD1B LIN28A GFAP BRAF CD1C TBX19 PROP1 CD99 DAZL RUNDC3A CD99L2 SOX17 TP53 CD1D TRA2A UTF1 H3-3A NRAS SPRY4 BAK1 GHRH CCND2 CSH1 IDH1
DPPA3 KBTBD4 JMJD1C CEACAM5 CSH2 C6orf136 MAGEB16 CD274 TCF4 KRAS KLHL11 CTNNB1 DDIT4L SOX2 MTOR CD207 CD72 SHH GNRH1 ZNF593 PIK3CA H3C2 ACE AKT1 DMRT1
RTRAF SLC6A16 PIK3CG CDCA7L TRH MGMT PIK3CD LEFTY1 PIK3CB MAGEB1 CEP85 PDGFRA MYCN SPESP1 ATRX LHX3 CD68 CRH HIC1 DDX4 SCGB3A1 GH1 PHTF2 PNMA2 OLIG2
NKX2-1 SVIL CHGA KLF4 H3Y2 GATA6 TDRD12 POU1F1 PCDHGC4 TENT5B PDPN PTPRC MAGEA4 CDKN2A DPPA4 CD8A MYC PCDHGC5 RRAS2 DRC8 ZNF296 NR4A1AS TSC22D1 KRT7 H3C3
HESX1 ATF7IP AUNIP PRDM1 CREBL2 INS RSRC2 CD4 GDF3 DND1 EGFR OXT HERC5 GTSF1 MDM2 IGSF1 H3-3B CTLA4 PXMP2 IDH2 TERT ELOVL6 IGFBP3 RELA GGCT
CD34 ADAP1 PTEN NR5A1 FUT4 SOX10 ZSCAN4 DICER1 ENO1 EGFL8 LEUTX TSPYL1 BANK1 NTRK1
